Relations of Homo sapiens VIM in MSigDB transcription factor motif sets, through Pathway Commons

VIM has its expression controlled by CBFA2T2; CBFA2T3; ELF1; JUN; KLF12; LEF1; MAZ; PAX4; RREB1; RUNX1; SP1; SPI1.